nemaline myopathy 3
Homo sapiens, Alliance of Genome Resources disease annotations

A nemaline myopathy that has material basis in homozygous, compound heterozygous, or heterozygous mutation in the ACTA1 gene on chromosome 1q42.

Identifier: DOID:0110927
Synonyms: autosomal dominant typical congenital myopathy 2A; congenital myopathy 2A; NEM3; NEM3 MYOPATHY, ACTIN, CONGENITAL, WITH EXCESS OF THIN MYOFILAMENTS,; nemaline myopathy 3, autosomal dominant or recessive; nemaline myopathy caused by mutation in the alpha-actin gene
Parent terms: is a autosomal recessive disease; is a nemaline myopathy
Evidence codes: IAGP association of genotype and phenotype; IEA electronic annotation

Associated genes (1):
- ACTA1 (actin alpha 1, skeletal muscle): implicated, IAGP | implicated via orthology, IEA based on Acta1 (Mmu)
